nonspecific interstitial pneumonia
Homo sapiens, Harmonizome dataset DISEASES Text-mining Gene-Disease Association Evidence Scores

An idiopathic interstitial pneumonia that occurs mainly in women, people who do not smoke, and people younger than 50 years with no known cause or risk factors. Lung biopsies may show predominantly interstitial inflammation or fibrosis or a combination of inflammation and fibrosis. A dry cough and shortness of breath develop over 6 to 18 months. Low-grade fever and a feeling of illness (malaise) may occur. (Human Disease Ontology, DOID_2801)

Set type: disease
Association: gene-disease associations from automated text-mining of biomedical literature
Measurement: association by text-mining

Genes (74):
- MUC1 (mucin 1, cell surface associated)
- SFTPC (surfactant protein C)
- PROS2P (protein S (beta) pseudogene)
- SLC7A2 (solute carrier family 7 member 2)
- SRXN1 (sulfiredoxin 1)
- SERPINH1 (serpin family H member 1)
- SLC7A1 (solute carrier family 7 member 1)
- SLC7A6 (solute carrier family 7 member 6)
- FHOD1 (formin homology 2 domain containing 1)
- CCL22 (C-C motif chemokine ligand 22)
- HSPG2 (heparan sulfate proteoglycan 2)
- CD4 (CD4 molecule)
- HARS1 (histidyl-tRNA synthetase 1)
- JCHAIN (joining chain of multimeric IgA and IgM)
- FOSL2 (FOS like 2, AP-1 transcription factor subunit)
- SFTPD (surfactant protein D)
- MMP7 (matrix metallopeptidase 7)
- SLC7A7 (solute carrier family 7 member 7)
- IFI44 (interferon induced protein 44)
- TARS2 (threonyl-tRNA synthetase 2, mitochondrial)
- LRRC38 (leucine rich repeat containing 38)
- CXCR3 (C-X-C motif chemokine receptor 3)
- CCL18 (C-C motif chemokine ligand 18)
- PIK3C2A (phosphatidylinositol-4-phosphate 3-kinase catalytic subunit type 2 alpha)
- CXCL12 (C-X-C motif chemokine ligand 12)
- LTBP1 (latent transforming growth factor beta binding protein 1)
- CCL19 (C-C motif chemokine ligand 19)
- CCR7 (C-C motif chemokine receptor 7)
- FOXF1 (forkhead box F1)
- CXCL9 (C-X-C motif chemokine ligand 9)
- OAS1 (2'-5'-oligoadenylate synthetase 1)
- TMEM51 (transmembrane protein 51)
- TNC (tenascin C)
- CXCL10 (C-X-C motif chemokine ligand 10)
- TGFB1 (transforming growth factor beta 1)
- EEA1 (early endosome antigen 1)
- CYCS (cytochrome c, somatic)
- PSMA7 (proteasome 20S subunit alpha 7)
- CCL17 (C-C motif chemokine ligand 17)
- LGALS9 (galectin 9)
- DEFB1 (defensin beta 1)
- MMP2 (matrix metallopeptidase 2)
- KRT18 (keratin 18)
- MPO (myeloperoxidase)
- TARS1 (threonyl-tRNA synthetase 1)
- CCR5 (C-C motif chemokine receptor 5)
- IL13 (interleukin 13)
- KLK15 (kallikrein related peptidase 15)
- HPS1 (HPS1 biogenesis of lysosomal organelles complex 3 subunit 1)
- CCL13 (C-C motif chemokine ligand 13)
- CD151 (CD151 molecule (Raph blood group))
- CD68 (CD68 molecule)
- CD34 (CD34 molecule)
- HBZ (hemoglobin subunit zeta)
- NT5C (5', 3'-nucleotidase, cytosolic)
- CCL7 (C-C motif chemokine ligand 7)
- AQP5 (aquaporin 5)
- ASCL1 (achaete-scute family bHLH transcription factor 1)
- FBN2 (fibrillin 2)
- PGM1 (phosphoglucomutase 1)
- IL4 (interleukin 4)
- SHH (sonic hedgehog signaling molecule)
- CCN2 (cellular communication network factor 2)
- CXCL5 (C-X-C motif chemokine ligand 5)
- MMP9 (matrix metallopeptidase 9)
- CXCL11 (C-X-C motif chemokine ligand 11)
- IL4R (interleukin 4 receptor)
- IARS1 (isoleucyl-tRNA synthetase 1)
- WNT3A (Wnt family member 3A)
- KEAP1 (kelch like ECH associated protein 1)
- SCGB1A1 (secretoglobin family 1A member 1)
- CCL21 (C-C motif chemokine ligand 21)
- STX2 (syntaxin 2)
- HBA2 (hemoglobin subunit alpha 2)
